Norrin signaling pathway
Bos taurus, Gene Ontology annotations

The series of molecular signals initiated by binding of the cysteine knot protein Norrin to a Frizzled 4 (Fzd4) family receptor on the surface of the target cell and ending with a change in cell state.

Identifier: GO:0110135
Parent terms: is a cell surface receptor signaling pathway
Aspect: biological process
Evidence codes: IBA biological aspect of ancestor; IEA electronic annotation

Genes annotated directly (2):
- LRP5 (LDL receptor related protein 5): involved in, IEA
- NDP (norrin cystine knot growth factor NDP): involved in, IBA; IEA
